Disease: CACNA1F-related retinopathy
Species: Homo sapiens
Database: GenCC gene-disease validity submissions
Identifier: MONDO:0700243

Genes (1):
- CACNA1F (calcium voltage-gated channel subunit alpha1 F): definitive (x-linked, ClinGen) PMID:9662399 PMID:9662400
